# ameboidal-type cell migration

Organism: Mus musculus
Source: miEAA, miRPathDB GO Biological process mature

microRNAs (4):
- mmu-miR-501-5p
- mmu-miR-133b-3p
- mmu-miR-133a-3p
- mmu-miR-142a-5p
